NR1H3
Homo sapiens, Harmonizome dataset ChEA Transcription Factor Targets

nuclear receptor subfamily 1, group H, member 3. The protein encoded by this gene belongs to the NR1 subfamily of the nuclear receptor superfamily. The NR1 family members are key regulators of macrophage function, controlling transcriptional programs involved in lipid homeostasis and inflammation. This protein is highly expressed in visceral organs, including liver, kidney and intestine. It forms a heterodimer with retinoid X receptor (RXR), and regulates expression of target genes containing retinoid response elements. Studies in mice lacking this gene suggest that it may play an important role in the regulation of cholesterol homeostasis. Alternatively spliced transcript variants encoding different isoforms have been found for this gene. [provided by RefSeq, Oct 2011] (NCBI Entrez Gene Database, 10062)

Link: http://www.ncbi.nlm.nih.gov/gene/10062
Set type: transcription factor
Association: target gene-transcription factor associations from low-throughput or high-throughput transcription factor functional studies
Measurement: association by data aggregation

Genes (597):
CRYZ CBLB CBX4 TMEM87B KCTD3 GATM SRF GPER1 RASL10A SLC2A1 TUBB4B BCL2L1 MELK RHBDF1 ZBTB21 COL7A1 TIPARP SLC7A10 SYTL3 DNAH1 PYCR2 GDF15 SLAMF8 NDFIP2 DDX46
POU4F1 TFDP1 STT3A DUSP1 CLIC6 SSH2 SMPD2 KCNJ5-AS1 TUBA1B BASP1 OGG1 MLPH HYI IRF8 SMG5 NCOA5 ARRB1 ARHGEF3 UBALD1 UBP1 ACACA RILPL2 DBI DUSP7 RIPK2
FAM174C C1QB PPM1H PSMC4 UTP6 L2HGDH SPP1 CLPTM1L OGFRL1 TMEM63A TNPO3 FBXO6 CPD PDGFRB RFX2 IRS2 PNOC DAD1 DLL1 ECHDC2 EPN1 SWAP70 MYLIP TMEM158 CCL3L1
CSNK2A2 MRPL36 USP3 NUP210 CNDP2 GUSB RAB3IP ZMAT3 MBP COX14 TOMM34 ODC1 RFNG OSTF1 FAM81A CDC42EP4 CDR2L TNFRSF14 IRF2BPL THBD WDR45B CD79B PHGDH CD300A AP3M2
SORL1 EXOSC2 SLC9D1 SERPINE2 ANPEP LY6E POFUT2 ECM1 LRRC25 ST3GAL4 KATNB1 ZNF503 ALDH18A1 ARHGAP4 ARV1 TMEM135 PNPLA7 ZNF148 ABCA1 PIGS RNF19B FKBP11 WDR82 MCM2 GBP1
OPTN FAM217B AGPAT5 ACP5 CD74 MYBPC3 CST7 SLC45A4 VLDLR RXRB FAM20C HSPBAP1 STK32C PCGF2 EMILIN2 UBQLN4 ARHGAP15 ANKRD39 FIG4 FBXO31 COL9A2 MCM4 SORT1 JAG1 PEX19
SEC62 TLNRD1 HEBP2 SLC22A5 FUOM BMP2K RWDD2A IGFBP2 CANX CHSY1 GCA DYNLT5 EBI3 GLMP AURKAIP1 CCDC106 IL7R SCAP ARID5B PECR TNFRSF12A GNA15 STING1 PTEN SESN1
TMEM144 PCNX1 UST PHF1 CLIP4 RGCC ACSL1 TGM2 SCRN1 FGD5 DUSP2 DEF6 STARD10 STK4 POPDC3 SLC4A7 UBAP2L SLC6A12 CLSTN2 SASH1 NINJ2 PTPRF LAIR1 PEA15 TGFBI
ME1 DUSP14 SLC2A4RG AFAP1L1 HCLS1 ALDOC YARS1 NPL CTSK FAM89A SIRT7 ACTB NFIX CD151 LONP1 DENND2D NRAS VARS2 MT1F IGFBP4 SLC35F2 DNAJB9 DHRS3 TXNRD1 PDXK
MRPS25 TRIB3 SGSM2 SLC25A10 HELZ2 CCL3 SPTY2D1 AGT ABCD3 CRBN MCEMP1 SGIP1 BACC1 GOLPH3L RAB31 XRCC5 MGRN1 WDR77 DUSP28 CDRT4 C1QC TIGD5 TKT HIBCH MYO5A
MMP7 ABCC10 SNX2 SELENON PIK3CD MCM3 STRA13 ZNF579 GATAD1 NR1H3 LONRF1 S100A9 CDC42SE1 COX19 TSPAN33 ADGRE2 DTNA MPC1 SPIDR IER3 STAG3L4 SCD ACKR3 UPP1 LEMD2
SLC46A3 BARD1 HERC1 ABHD10 ATIC ARPC4 PGM2 HK3 LYL1 LIME1 CTSG IGFBP6 TFCP2 FGD3 GLIPR1 MLLT11 RGS16 UBE2M PNPLA6 IQSEC1 PLAUR MXD4 SLC43A3 ACP3 MAP1LC3B
WDSUB1 DENND3 SLCO2B1 ZCCHC14 SLC38A2 SERTAD2 PIAS4 BCL3 MRPS6 TBC1D13 RNASE4 SLC12A9 GLO1 PAQR7 MERTK MT1X SGCG AVPI1 CACNB3 SLC49A3 UNC93B1 PBX4 IRF2BP1 AP1B1 PGD
TBC1D8 TMED4 CEMIP YBX1 HELZ IFI6 ZFAND2A SHOC2 TM9SF3 SEC61G PTGR3 SAFB MAPK13 HLA-DMB MIDN CD93 HNMT CCL20 JUN SC5D PFKFB3 SERPINB8 WASHC3 SSBP3 ZNF618
ACP2 CDH23 HENMT1 GLDN BNIP3 OLIG1 IGF2BP2 SPRYD3 NHSL1-AS1 PANK4 OCIAD2 ZNF653 RSPH3 PACSIN1 PSME3 HAMP NDUFS8 CRELD2 SOX13 TSPAN17 RAI14 C6orf89 PLD1 FKBP5 MT1M
PFKFB4 IFI30 FANCE MCM6 EPRS1 EPSTI1 CDCA7L EEF1AKMT1 KIFC1 CHST13 TMEM181 KCNMB1 ANGEL1 S100A8 GTPBP2 CALR S100A4 PHLDA1 ADORA3 BRD3 PLA2G7 TOP2A HLA-DMA CITED4 ACOX2
EBPL OLIG2 XAB2 TSPAN10 ACADVL SLC1A5 AHI1 RILPL1 LDHA GRB2 KLHDC8B TUBA1C PLS1 UBE2J1 CCL3L3 CXXC5 TMEM237 NEURL2 CDK5RAP2 ATP6V1A TNFRSF21 GDPD5 RARA TPST2 ELOVL5
APOC1 MICAL1 NCF4 DNAJB11 PODXL2 EEF2K NOTCH1 SIPA1L2 NDE1 ATP5MC3 GBP2 MRPL12 DOCK2 SREBF1 CALM3 RUSC1 PTTG1 PCED1B FASN MT1A SLC29A3 ICAM2 BMP2 ZDHHC16 NHSL3
GNG7 RAC3 RAP1GAP CAPZA2 RAB32 COL4A2 NENF TMED5 PDCD4 ITPR3 VAV3 NTPCR WSB1 PRKCA MT2A ABCD1 NDUFB6 PAFAH2 ALOX5AP PTPN1 IRAK2 CNPY3 EXOSC8 CEBPG TIE1
TMEM123 EEPD1 OSGEP ENTPD1 CRIPAK QARS PTK7 PPIL1 VDAC3 UCN2 ATP8B4 TMEM37 C1orf54 CD300LF TIPE3 TOMM40 COL4A1 OXLD1 ACTR3 PLTP PRMT6 RIN2 NUP37 PACSIN3 MRPL2
MAD2L2 DUSP23 CITED2 PHACTR2 CAPNS1 FN3KRP PXK D2HGDH TK1 MRPL20 RGS19 GFPT1 TMC6 SUSD3 PCNX3 TTC5 FBP1 MNT TUBB COL6A3 OLFML2B JAM2 LPIN1 MOSPD3 TUBA1A
MAPK6 PTK2 FLVCR2 WDR27 ZNF787 GPAT3 NRIP1 CTPS1 CKS2 TMEM243 SULT1C2 FES SMARCE1 ABCG1 SLC2A3 CAMK1 TENT5A CBS MRPS33 IL1RN EEF1A2 PARP1 H1-10 FCRLA MILR1
ZFAND3 CUEDC1 XXYLT1 PAK1IP1 TEX2 CORO7 GMEB2 VAT1 PIM1 SLCO4A1 MAFB HM13 PDIA3P1 MT1G SMPDL3A RHOG LY86 TLE3 ACSL3 MOV10 TNFAIP3 CD82 THOC5 COA6 ERH
PJA2 CMTM6 FXYD5 LAIR2 SPINT2 TENT4B CCL5 OXCT2 FGL2 CLDN23 MYD88 MAP3K1 PLCD1 DYNLT1 SLC6A6 LYSMD2 ABCA4 PPP1R27 KYNU SDAD1 PWP1 MCU
